Organism: Danio rerio
Source: Gene Ontology annotations
Aspect: molecular function
Evidence codes: IBA biological aspect of ancestor; IEA electronic annotation

Genes annotated directly (5):
- slc52a3-2a (solute carrier family 52 member 3-2a): enables, IEA; IBA
- slc52a3-2b (solute carrier family 52 member 3-2b): enables, IEA; IBA
- abcg2d (ATP binding cassette subfamily G member 2 (JR blood group)): enables, IBA
- slc52a3-1 (solute carrier family 52 member 3-1): enables, IEA; IBA
- rtbdn (retbindin): enables, IBA

GO term: riboflavin transmembrane transporter activity
Enables the transfer of riboflavin from one side of a membrane to the other. Riboflavin (vitamin B2) is a water-soluble B-complex vitamin, converted in the cell to FMN and FAD, cofactors required for the function of flavoproteins.
Identifier: GO:0032217
Parent terms: is a vitamin transmembrane transporter activity
